Charcot-Marie-Tooth disease, axonal, IIa 2II
Homo sapiens, GenCC gene-disease validity submissions

Identifier: MONDO:0031068

Genes (1):
- SLC12A6 (solute carrier family 12 member 6): strong (autosomal dominant, Labcorp Genetics (formerly Invitae)) PMID:27485015 PMID:31439721; strong (autosomal dominant, PanelApp Australia) PMID:31439721; definitive (autosomal dominant, Natera)
